Pathway: D-mannose degradation
Species: Mus musculus
Database: MouseCyc, ConsensusPathDB

Genes (1):
- Mpi (mannose phosphate isomerase)
